inner dynein arm assembly
Caenorhabditis elegans, Gene Ontology annotations

The aggregation, arrangement and bonding together of a set of components to form an axonemal dynein inner arm, an inner arm structure present on the outer doublet microtubules of ciliary and flagellar axonemes.

Identifier: GO:0036159
Synonyms: IDA assembly
Parent terms: is a axonemal dynein complex assembly
Aspect: biological process
Evidence codes: IBA biological aspect of ancestor

Genes annotated directly (1):
- dhc-3 (Dynein Heavy Chain): involved in, IBA
